Organism: Homo sapiens
Source: Enrichr library BioPlex 2017
Set type: proteins that physically interact with the named protein or belong to its complex
Resource: http://bioplex.hms.harvard.edu/

Genes (24):
PES1, ZC3HAV1, H1-4, CNBP, NOL12, MAK16, RPL37A, ZNF71, DGCR8, RPL18, RBM34, SYNCRIP, H1-6, ZNF692, RPL30, PPAN, RPL14, PRR11, NPM1, RRP8, RPL18A, NOP53, GPATCH4, WDR46

Set: DDX27
